Organism: Drosophila melanogaster
Source: FlyEnrichr library GO Biological Process GeneRIF
Set type: genes linked to the term through PubMed papers that mention both

Genes (22):
AdamTS-A ban brm bsk crb dpp ds Egfr fra hh hop kug Lar Mdr49 Ptp61F Rab10 rk Rox8 scaf sdt shg Stat92E

Gene set: epithelium migration (GO:0090132)
